Disease: cerebrooculofacioskeletal syndrome 1
Species: Homo sapiens
Database: Alliance of Genome Resources disease annotations
Description: A cerebrooculofacioskeletal syndrome that has material basis in homozygous or compound heterozygous mutation in the ERCC6 gene on chromosome 10q11.
Identifier: DOID:0080911
Synonyms: COFS1; Pena-Shokeir syndrome, type II
Parent terms: is a cerebrooculofacioskeletal syndrome
Evidence codes: IAGP association of genotype and phenotype

Associated genes (1):
- ERCC6 (ERCC excision repair 6, chromatin remodeling factor): implicated, IAGP PMID:10739753; IAGP PMID:20456449; IAGP
